DGIdb Drug Targets 2026
Organism: Homo sapiens
Source: Harmonizome
Sets of proteins targeted by drugs by data aggregation

## PL017
Genes: OPRM1

## TEGOPRAZAN
Genes: ATP4A, ATP4B

## FK352B
Genes: ADORA1

## DOVITINIB LACTATE
Genes: FGFR3, PDGFRB

## FIBOFLAPON
Genes: ALOX5AP

## ARQ-736
Genes: RAF1, BRAF

## PEGCETACOPLAN
Genes: MT-CO3, C3

## BENFURACARB
A 1-benzofuran that has formula C20H30N2O5S. (Chemical Entities of Biological Interest Ontology, CHEBI_3014)
Genes: AR

## LOFEPRAMINE HYDROCHLORIDE
Genes: AR

## RPR121154
Genes: C5AR1

## METHOXYCHLOR
An organochlorine insecticide that has formula C16H15Cl3O2. (Chemical Entities of Biological Interest Ontology, CHEBI_6842)
Genes: RORC, PPARG, ALDH1A1, NFE2L2, AR

## MRS5698
Genes: ADORA3

## SEMUSTINE
An organochlorine compound that is urea in which the two hydrogens on one of the amino groups are replaced by nitroso and 2-chloroethyl groups and one hydrogen from the other amino group is replaced by a 4-methylcyclohexyl group. (Chemical Entities of Biological Interest Ontology, CHEBI_6863)
Genes: BRCA1, ALDH1A1

## FURAZABOL
Genes: NFE2L2, AR

## PLERIXAFOR
Genes: CXCR4, ACKR3, CCR2, MEN1, KMT2A

## ZOPOLRESTAT
Genes: AKR1B1

## ITACNOSERTIB
Genes: ACVR1, FLT3, JAK2

## DOMPERIDONE
Genes: DRD2, ABCB1, DRD3, ATAD5, KCNH2, CYP2D6

## APOGOSSYPOL
Genes: BCL2L1

## ASP-9521
Genes: AKR1C3

## PRATOSARTAN
Genes: SLC22A6, SLC22A12, SLC22A8, AGTR1

## FIDARESTAT
Genes: AKR1B1

## ESTRADIOL CYPIONATE
Genes: ESR1, AR

## ANDROSTENEDIOL
Genes: AR

## ASFOTASE ALFA
Genes: ALPL

## RXP-407
Genes: ACE

## SALICYLIC ACID
A monohydroxybenzoic acid that is benzoic acid with a hydroxy group at the ortho position. It is obtained from the bark of the white willow and wintergreen leaves. (Chemical Entities of Biological Interest Ontology, CHEBI_16914)
Genes: ASIC3, PTGS1, PTGS2

## VANITIOLIDE
Genes: PLK1, ALDH1A1, EHMT2

## AMOROLFINE
Genes: SCN9A, AR

## SCYLLITOL
Genes: APP

